Organism: Candida dubliniensis CD36
Source: Gene Ontology annotations
Aspect: biological process
Evidence codes: IEA electronic annotation

Genes annotated directly (1):
- MPH1 (3'-5' DNA helicase): acts upstream of or within, IEA

GO term: DNA strand displacement
The rejection of the broken 3' single-strand DNA molecule that formed heteroduplex DNA with its complement in an intact duplex DNA. The Watson-Crick base pairing in the original duplex is restored. The rejected 3' single-strand DNA molecule reanneals with its original complement to reform two intact duplex molecules.
Identifier: GO:0000732
Synonyms: strand displacement
Parent terms: is a DNA metabolic process; part of DNA recombination
Child terms with annotated genes: meiotic strand displacement (1)
